Organism: Mus musculus
Source: miEAA, GO Annotations indirect mature

microRNAs (12):
mmu-let-7b-5p, mmu-miR-124-3p, mmu-miR-136-5p, mmu-miR-15a-5p, mmu-miR-181a-5p, mmu-miR-19b-3p, mmu-miR-26a-5p, mmu-miR-297a-5p, mmu-miR-30e-5p, mmu-miR-425-5p, mmu-miR-7b-5p, mmu-miR-9-5p

microRNA set: establishment of meiotic spindle localization (GO:0051295)
